Organism: Mus musculus
Source: Enrichr library SILAC Phosphoproteomics
Set type: proteins whose phosphorylation changes after a perturbation
Resource: http://amp.pharm.mssm.edu/lib/keacommandline.jsp

Genes (958):
1110004F10Rik, 1110059G10Rik, Septin2, 2310022A10Rik, Septin9, Aak1, Aarsd1, Aatf, Abcc5, Abcf1, Abi1, Abl2, Acaca, Actc1, Adam17, Adnp, Aff4, Aftph, Agfg1, Ahctf1, Ahnak, Ajuba, Akap1, Akap13, Akap8,
Akirin1, Akt1, Akt1s1, Alkbh5, Als2, Amotl2, Ankrd17, Anks1, Anln, Ap3d1, Apc, Api5, Apobr, Aprt, Arfgef2, Arfip2, Arglu1, Arhgap12, Arhgap17, Arhgap32, Arhgap35, Arhgap45, Arhgap6, Arhgef18, Arhgef40,
Arhgef7, Arid4a, Arrb1, Asap1, Aspscr1, Asxl2, Atad1, Atf7ip, Atg9a, Atp13a3, Atp2b1, Atp6v0a2, Atrip, Atrx, Atxn2, Bacc1, Bad, Baz1a, Baz1b, Baz2a, BC005624, BC016423, BC031781, Bcar1, Bckdha,
Bckdk, Bcl2l13, Bcl9l, Bclaf1, Bclaf3, Bcor, Bcr, Bicd2, Bin1, Birc6, Bltp1, Bms1, Bnip3, Bnip3l, Bod1l, Bop1, Braf, Brca1, Brd7, Brwd1, Bub1, Bud13, Bysl, Cad, Camsap1,
Canx, Carhsp1, Casc3, Cavin1, Cavin2, Cbfa2t2, Cbx3, Cbx5, Cbx8, Cc2d1a, Ccdc86, Ccdc92, Ccnk, Ccnl1, Ccnl2, Ccnt2, Ccny, Cd2ap, Cd44, Cdc23, Cdc42bpb, Cdk11b, Cdk12, Cdk13, Cdk4,
Cdk7, Cds2, Cdyl, Cenpe, Cenpf, Cep55, Cers2, Cert1, Ces2e, Cetn2, Cgn, Cgnl1, Champ1, Chchd2l2, Chd1, Chd2, Chd3, Chd4, Chd8, Chek1, Cherp, Chfr, Chrac1, Cic, Clasp1,
Clasrp, Clint1, Clip1, Clns1a, Cluh, Cnot12, Cnot2, Cnot3, Cnpy4, Cobll1, Copa, Copb2, Cpeb4, Cpsf2, Crk, Crtc1, Csnk1e, Csnk2b, Ctnna1, Ctps1, Ctr9, Cttn, Cwc22, Cxadr, Cyb5b,
Dab2ip, Dars1, Dbr1, Dcaf1, Dcaf8, Dcp1a, Dcp2, Ddx1, Ddx10, Ddx21, Ddx24, Ddx41, Ddx42, Ddx47, Ddx55, Dek, Dennd4c, Dgkq, Dhx16, Diaph1, Dido1, Dkc1, Dlg5, Dlgap5, Dmxl1,
Dnaja1, Dnajc1, Dnajc2, Dnajc21, Dnajc5, Dnmt1, Dnttip2, Dsn1, Dusp7, Dync1i2, Dync1li1, Eaf1, Ebag9, Ecd, Ect2, Edc4, Eef1b2, Eef1d, Efhd2, Ehd1, Ehmt2, Eif2ak3, Eif2b5, Eif2s2, Eif3a,
Eif3b, Eif3c, Eif3g, Eif4b, Eif4ebp1, Eif4enif1, Eif4g1, Eif4g3, Eif5b, Elf1, Eloa, Eml3, Eml4, Ep400, Epb41l2, Epha2, Epn1, Epn2, Epn3, Eps15, Eps15l1, Eps8l2, Ercc5, Ercc6l, Errfi1,
Esam, Esf1, Espl1, Esyt2, Etv3, Etv6, Eva1b, Faf1, Fam117b, Fam234b, Fam53c, Farp1, Fbxl20, Fbxw8, Fcho2, Fez2, Fip1l1, Flna, Fnbp1, Fnbp1l, Fnbp4, Foxk1, Foxk2, Fra10ac1, Frmd6,
Ftsj3, Fundc1, Fxr1, Fxr2, G3bp1, G3bp2, Gapdh, Gas2l1, Gatad2a, Gatad2b, Gbf1, Gcfc2, Gigyf2, Git1, Gm5904, Gmip, Gmps, Gnl3, Golm1, Gon4l, Gpalpp1, Gpatch4, Gpatch8, Gpn1, Gprc5a,
Gps1, Gramd2b, Grb7, Grip1, Gtf2f1, Gtpbp1, Gtpbp4, Gys1, H1f10, H1f4, Hacd3, Hars2, Hdac1, Hdac2, Hdgf, Hdgfl2, Hectd1, Helb, Helz, Hexim1, Hirip3, Hmgcs1, Hmgn5, Hnf1b, Hnrnpa1,
Hnrnpc, Hnrnpd, Hnrnph1, Hnrnpu, Hnrnpul2, Hsp90aa1, Hsp90ab1, Hsp90b1, Hsph1, Htatsf1, Huwe1, Hypk, Dap, Ibtk, Ifih1, Ift38, Igf2bp1, Igf2bp3, Ighmbp2, Ilf3, Ino80c, Inpp5f, Rif1, Irf2bp1, Irf2bp2,
Irf2bpl, Irs1, Irs2, Iscu, Itsn2, Iws1, Jade3, Junb, Kat7, Kctd12, Kdm1a, Kdm2a, KIAA0226, Kif13a, Kif13b, Kif15, Kif1b, Kif1c, Kif20b, Kif21a, Kif5b, Klf3, Klf4, Knop1, Kpna2,
Kri1, Kti12, Larp1, Larp4, Larp4b, Lbr, Lemd2, Leo1, Lgr5, Lig1, Lig3, Lima1, Limk2, Lin37, Lmna, Lmnb1, Lmo7, Lpin2, Lrba, Lrp1, Lrp4, Lrrc47, Lrrfip1, Lrrfip2, Lsm14a,
Lsr, Luzp1, Lvrn, Lysmd2, Lyst, Macf1, Maco1, Bap1, Magi3, Mak16, Map1b, Map1s, Map2k2, Map2k7, Map3k3, Map4, Map4k4, Map7d1, Mapk6, Marcks, Marf1, Mbd1, Pcm1, Mcm2, Mcm3, Mcm6,
Mcrip1, Mdc1, Mdh1, Mdn1, Med1, Med14, Med24, Mex3c, Mfap1b, Mia3, Mical3, Micall1, Mid1ip1, Mideas, Mier3, Mink1, MLL2, Mllt1, Mllt6, Mlx, Mon1a, Morc2a, Mphosph10, Mphosph8, Mrpl23,
Mrtfa, Msantd3, Msh6, Mta1, Mta2, Mta3, Mtdh, Mthfd1, Mtmr3, Mybbp1a, Mycbp2, Myh10, Myo18a, Myo1c, Myo9b, Naca, Naf1, Nap1l4, Nasp, Ncbp3, Ncoa5, Ncor1, Ncor2, Ndrg1, Ndrg3,
Nectin1, Nectin2, Nedd4, Nedd4l, Nelfb, Nemf, Nf1, Nfic, Nfkb1, Nherf1, Nherf2, Nhsl1, Nhsl3, Nipbl, Nme1, Nme2, Nmt2, Noazfp, Myc, Nol4l, Nol9, Nolc1, Nop14, Nop2, Nop56,
Nop58, Npm1, Nr2c2ap, Nr3c1, Sf1, Nrbp1, Nsfl1c, Nsrp1, Nsun2, Nt5c3, Nucb1, Nucks1, Nucleolin, Nufip1, Nufip2, Numa1, Nup133, Nup153, Nup160, Nup205, Nup35, Nup93, Nup98, Osbpl3, Osbpl8,
Ott, Otud4, Otud5, Oxr1, Pa2g4, Pabir2, Pafah1b2, Pagr1a, Pak2, Pak4, Palld, Palmd, Papola, Pard3, Patl1, Pbrm1, Pcbp1, Pcbp2, Pcdh1, Pcf11, Pcgf6, Pcnp, Pcnt, Pdap1, Pdcd11,
Pdcd4, Pdcl3, Pdha1, Pdpk1, Pds5b, Pdxdc1, Pex14, Pfkfb2, Pgam1, Pgk1, Pgrmc1, Pgrmc2, Phactr4, Phc3, Phf10, Phf6, Phip, Phldb1, Phrf1, Pi4kb, Pitpnm1, Pkm, Pkn2, Plekha7, Plekhg3,
Plekho2, Pmf1, Pml, Pnisr, Pnn, Pof1b, Pogz, Pold3, Poldip3, Polr1g, Pom121, Pop1, Pou2f1, Ppan, Ppfibp1, Ppig, Ppil4, Ppp1r18, Ppp1r7, Ppp2r5a, Ppp4r2, Ppp6r1, Prcc, Prkar1a, Prkcd,
Prkd2, Prmt3, Prpf38a, Prpf40a, Prpf4b, Prpsap2, Prrc2a, Prrc2b, Prrc2c, Cap1, Psen1, Psip1, Psma3, Psmd1, Psmd4, Psmf1, Ptges3, Ptpn1, Ptpn12, Ptpn21, Ptprc, Ptprg, Pttg1, Pum2, Purb,
Pwwp2b, Tns1, Pygo2, Qars1, Rab11fip5, Rab12, Rabep1, Rabl6, Racgap1, Rad51ap1, Raf1, Rai14, Ralbp1, Ralgapa2, Ralgps2, Raly, Ramacl, Ranbp1, Ranbp10, Ranbp2, Rapgef3, Rapgef6, Rasa3, Raver1, Rbbp5,
Rbbp7, Rbm10, Rbm12b2, Rbm14, Rbm17, Rbm19, Rbm26, Rbm33, Rbm39, Rbm8a, Rcor1, Reps1, Rere, Rexo1, Rftn1, Ric8a, Rictor, Rin1, Riok1, Rlf, Rlim, Rmdn3, Rnf187, Rnmt, Rpap3,
Rpl23a, Rpl31, Rplp1, Rplp2, Rprd2, Rps17, Rps27, Rps3a1, Rps6, Rps6ka3, Rrm2, Rrp12, Rrp15, Rrp8, Rrp9, Rsf1, Rtn4, Sack1d, Sack1g, Sack1h, Sall1, Samhd1, Sap30bp, Sart1, Sash1,
Scaf1, Scaf4, Scaf8, Scamp3, Scfd1, Sdad1, Sdc1, Sec16a, Sec23ip, Sec24b, Sec31a, Sec61b, Sec62, Sema4b, Senp1, Serbp1, Serinc1, Set, Setd1a, Setd2, Sf3a1, Sf3b1, Sf3b2, Sfr1, Sfswap,
Sgpp1, Sh3bp1, Sh3bp5l, Sh3pxd2b, Sh3rf1, Shroom2, Sik1, Sik3, Sin3a, Sipa1l1, Sirt1, Skic2, Slc16a1, Rfc1, Slc1a4, Slc20a2, Slc23a2, Slc4a4, Slc4a7, Slc9a6, Slirp, Slk, Slu7, Smarca4, Smarca5,
Smarcad1, Smarcc1, Smarcc2, Smg7, Smn1, Snrnp70, Sntb1, Sntb2, Snw1, Snx12, Snx2, Sod1, Son, Sorbs1, Sord, Sos1, Sp100, Spart, Specc1, Sphk2, Spidr, Spry1, Sptan1, Sptbn1, Sqstm1,
Src, Add1, Srek1ip1, Srfbp1, Srp14, Srp72, Srpk1, Srpk2, Srrm1, Srrm2, Srrt, Srsf1, Srsf2, Srsf5, Srsf6, Srsf7, Ssbp3, Ssh1, Ssh3, Ssrp1, Stat5a, Stip1, Stk10, Stk3, Stmn1,
Strip1, Stt3b, Stub1, Stx12, Stx4a, Stx7, Suds3, Sufu, Sumo1, Supt16, Supt6, Svil, Sympk, Synpo, Szrd1, Tacc2, Tamalin, Tanc1, Tbc1d1, Tbc1d10b, Tbc1d15, Tbx3, Tcea1, Tceal5, Tcof1,
Terf2, Tfdp1, Tfip11, Tgoln1, Tgoln2, Thoc5, Thrap3, TIM1, Tjp1, Tjp2, Tle3, Tle4, Tlk2, Tln1, Tmem176b, Tmem201, Tmpo, Tmx1, Tmx4, Tns2, Tns3, Toe1, Tomm34, Tomm70a, Top2a,
Top2b, Topbp1, Tpd52, Tpr, Tra2a, Tra2b, Trappc10, Trappc12, Trim24, Trim25, Trim3, Trim56, Triobp, Trip12, Trmt1, Trmt10a, Trp53bp1, Trp53bp2, Tsc22d4, Tsnax, Tssc4, Ttf1, Ttf2, Tulp3, Tut1,
Twf1, Txlng, Txnl1, U2surp, Uba1, Ubap2, Ubap2l, Ube2j1, Ube2o, Ube2t, Ubl7, Ubr4, Ubr5, Ubxn7, Uck2, Ufd1, Ugdh, Uhrf1, Uso1, Usp14, Usp15, Usp16, Usp39, Usp4, Usp42,
Usp47, Usp8, Usp9x, Utp14b, Utp18, Vcl, Vdac1, Vgll4, Virma, Vps26b, Vps4b, Vps50, Vps51, Wac, Wapl, Washc2, Wdhd1, Wdr20, Wdr4, Wdr55, Wdr77, Wiz, Wnk1, Wrnip1, Wwtr1,
Xrcc4, Xrn2, Yaf2, Yap1, Ybx1, Ybx3, Yju2, Ywhaz, Zbtb7a, Zc3h11a, Zc3h13, Zc3h18, Zc3h4, Zc3hav1, Zc3hc1, Zcchc9, Zdhhc5, Zfp106, Pex1, Zfp281, Zfp608, Zfp609, Zfp639, Zfp687, Zfp800,
Zfp830, Zfyve19, Zmynd8, Zranb2, Zranb3, Zw10, Zzef1

Set: down 10min PPase inhibitors vs ctrl Hepa1-6 (Mouse) [18846507]
Study: PMID:18846507
